Organism: Rattus norvegicus
Source: Rat Genome Database disease ontology annotations
Evidence codes: ISO sequence orthology

Genes annotated directly (1):
- Nr2f2 (nuclear receptor subfamily 2, group F, member 2): ISO from OMIM; ISO from ClinVar PMID:25741868

Disease: 46,XX sex reversal 5
A 46,XX sex reversal that is characterized by genital virilization in 46,XX individuals, associated with congenital heart disease and variable somatic anomalies including blepharophimosis-ptosis-epicanthus inversus syndrome and congenital diaphragmatic hernia and that has material basis in heterozygous mutation in the NR2F2 gene on chromosome 15q26.
Identifier: DOID:0080943
Synonyms: SRXX5
Parent terms: is a autosomal dominant disease; is a 46,XX sex reversal
